# PSMB6

Organism: Homo sapiens
Source: miEAA, miRTarBase mature

microRNAs (3):
hsa-miR-92a-3p, hsa-miR-185-3p, hsa-miR-107
